# 153 min post first-cleavage Ce

Organism: Caenorhabditis elegans
Source: WormBase development annotations

The time period encompassing the 153rd minute post first cleavage at 20 Centigrade with respect to Sulston's lineage tree.

Genes expressed at this stage: WBPaper00040986 (92):
alr-1 aptf-4 attf-2 B0310.2 C25D7.10 C50F7.5 cdc-5L ceh-21 ceh-27 ceh-32 ceh-36 ceh-43 ceh-6 cep-1 cnd-1 cwn-1 die-1 dpl-1 dsl-1 dve-1 eef-1A.1 egl-27 egl-5 elt-1 elt-6
elt-7 end-1 end-3 eor-1 F16B12.6 F21D5.9 F38C2.7 fkh-4 gadr-1 glp-1 his-72 hlh-1 hlh-26 hlh-3 hmg-1.2 hmg-11 hnd-1 hsp-3 isw-1 lin-1 lin-11 lin-13 lin-26 lin-39 lir-2
lsy-27 mab-5 mep-1 mir-57 mml-1 moe-3 myrf-2 nfyb-1 nhr-2 nhr-25 nhr-57 nhr-69 nob-1 pal-1 pax-3 pbrm-1 pes-1 pgp-2 pgp-3 pha-4 R144.3 ref-1 ref-2 saeg-2 sdc-2
sdz-28 sdz-38 sea-1 skr-8 sma-9 sup-37 swsn-7 T22C8.3 tbx-11 tbx-37 tbx-38 tbx-8 tlp-1 tps-2 unc-130 zip-9 ZK185.1

Identifier: WBls:0000264
Parent terms: is a occurrent; is a C. elegans life stage occurring during gastrulation; part of gastrulating embryo Ce
